Organism: Homo sapiens
Source: Enrichr library Tabula Sapiens
Set type: marker genes of a cell type
Resource: https://tabula-sapiens-portal.ds.czbiohub.org/

Genes (100):
AREG, B2M, BTG1, CALM1, CCL3, CCL4, CCL5, CD69, CXCR4, DNAJA1, DNAJB1, DUSP2, EEF1A1, EIF1, FAU, FOS, FTL, GNLY, H3-3B, HLA-A, HSP90AA1, HSP90AB1, HSPA1A, HSPA1B, HSPA6,
HSPA8, HSPE1, JUN, JUND, KLRD1, MT-ATP6, MT-CO1, MT-CO2, MT-CO3, MT-CYB, MT-ND1, MT-ND2, MT-ND3, MT-ND4, MT-ND5, PTMA, RPL11, RPL12, RPL13A, RPL14, RPL15, RPL18, RPL18A, RPL19, RPL21,
RPL23A, RPL26, RPL27A, RPL28, RPL29, RPL3, RPL30, RPL32, RPL34, RPL35, RPL35A, RPL36, RPL37, RPL37A, RPL39, RPL41, RPL7A, RPL8, RPL9, RPLP1, RPLP2, RPS13, RPS14, RPS15, RPS15A,
RPS16, RPS18, RPS19, RPS2, RPS21, RPS23, RPS24, RPS25, RPS27, RPS27A, RPS28, RPS29, RPS3, RPS3A, RPS4X, RPS6, RPS7, RPS8, SRGN, TMSB10, TMSB4X, TPT1, TSC22D3, TXNIP, ZFP36L2

Gene set: Prostate-nkt Cell
